Organism: Homo sapiens
Source: miEAA, miRPathDB Reactome mature

microRNAs (11):
hsa-miR-126-3p hsa-miR-145-5p hsa-miR-199a-3p hsa-miR-221-3p hsa-miR-223-3p hsa-miR-29a-3p hsa-miR-29b-3p hsa-miR-31-5p hsa-miR-323a-3p hsa-miR-4471 hsa-miR-8059

microRNA set: Nuclear signaling by ERBB4
